spores sensitive to cell wall-degrading enzymes
Schizosaccharomyces pombe, PomBase single-locus phenotype annotations

A cell phenotype in which spores germinate to a lower extent than wild type following exposure to an enzymes that degrades cell wall polysaccharides.

Identifier: FYPO:0005132
Parent terms: is a abnormal cell phenotype

Genes whose perturbation gives this phenotype (4):
- isp3 (protein isp3): isp3delta (deletion, cell growth assay) PMID:24623719
- mok13 (cell wall alpha-1,3-glucan synthase Mok13): mok13delta (deletion, cell growth assay) PMID:16420355
- mok14 (spore wall alpha-1,4-glucan synthase, meiotic Mok14): mok14delta (deletion, cell growth assay) PMID:16420355
- chs1 (chitin synthase I): chs1delta (deletion, cell growth assay) PMID:10632879
